Organism: Mus musculus
Source: Gene Ontology annotations
Aspect: biological process
Evidence codes: ISO sequence orthology

Genes annotated directly (1):
- Lgals1 (lectin, galactose binding, soluble 1): involved in, ISO

GO term: positive regulation of erythrocyte aggregation
Any process that activates or increases the frequency, rate, or extent of erythrocyte aggregation.
Identifier: GO:0034120
Synonyms: positive regulation of RBC aggregation; positive regulation of red blood cell aggregation
Parent terms: is a positive regulation of homotypic cell-cell adhesion; is a regulation of erythrocyte aggregation
Regulates: positively regulates erythrocyte aggregation
